GO term: cystathionine gamma-lyase activity
Species: Xenopus tropicalis
Database: Gene Ontology annotations
Description: Catalysis of the reaction: L-cystathionine + H2O = 2-oxobutanoate + L-cysteine + NH4+.
Identifier: GO:0004123
Parent terms: is a carbon-sulfur lyase activity
Aspect: molecular function
Evidence codes: IBA biological aspect of ancestor

Genes annotated directly (1):
- cth (cystathionine gamma-lyase): enables, IBA
